# sternite

Organism: Drosophila melanogaster
Source: FlyBase phenotype annotations (phenotypic class, or the anatomical structure affected)

Genes whose perturbation gives this phenotype (1):
- bi (bifid): bi<Qd-Fab> (anterior & trichome) PMID:9367427
